Compounds and their targets, Probes & Drugs
Organism: Homo sapiens

PD058120: CA2 (inhibitor; biochemical pActivity 5.04); CA1 (inhibitor; biochemical pActivity 5.15); CA9 (inhibitor; biochemical pActivity 5.03)
PD008429: CA2 (inhibitor; biochemical pActivity 6.52)
N-Benzyl-4-Sulfamoyl-Benzamide: CA2 (inhibitor; biochemical pActivity 8.26)
PD007190: CA2 (inhibitor; biochemical pActivity 8.41)
PD008580: CA2 (inhibitor; biochemical pActivity 8.64)
PD005504: CA2 (inhibitor; biochemical pActivity 8.8)
PD007477: CA2 (inhibitor; biochemical pActivity 9.08)
AL5927: CA2 (inhibitor; biochemical pActivity 9.31)
AL6528: CA2 (inhibitor; biochemical pActivity 9.89)
PRONTOCIL: CA3 (biochemical pActivity 5.64); MTCA1 (biochemical pActivity 6.9); CA2 (biochemical pActivity 4.89)
POTASSIUM BROMIDE: CA4 (biochemical pActivity 4.05)
Chloride ion: CA4 (biochemical pActivity 4.05); CA15 (biochemical pActivity 4.07); ERG11 (modulator)
HYDROCHLORIC ACID: CA4 (biochemical pActivity 4.05); CA5A (biochemical pActivity 6.81); CA5B (biochemical pActivity 6.81)
POTASSIUM CHLORIDE: CA4 (biochemical pActivity 4.05); SLC12A1 (binding agent)
POTASSIUM IODIDE: CA4 (biochemical pActivity 4.1)
IODIDE: CA4 (biochemical pActivity 4.1); CA1 (inhibitor); CA2 (inhibitor)
E350: CA4 (biochemical pActivity 4.27)
CYNOOXIDE ANION: CA4 (biochemical pActivity 4.52); CA1 (biochemical pActivity 6.16); CA2 (biochemical pActivity 4.52)
ANISOLE: CA4 (biochemical pActivity 4.84)
AMINOCARBONYL DIHYDROGEN PHOSPHATE: CA4 (biochemical pActivity 5.0)
PD218838: CA4 (biochemical pActivity 5.07); CA2 (biochemical pActivity 6.47); CA1 (biochemical pActivity 5.12)
Sodium malonate: CA4 (biochemical pActivity 5.55); NCE103 (biochemical pActivity 4.58)
PD180707: CA4 (biochemical pActivity 6.68); CA1 (biochemical pActivity 5.43); CA2 (biochemical pActivity 7.02)
SODIUM PHOSPHATE, TRIBASIC: CA4 (biochemical pActivity 7.08)
PD218093: CA4 (biochemical pActivity 7.4); CA1 (biochemical pActivity 6.26); CA2 (biochemical pActivity 8.15)
PD006782: CA4 (biochemical pActivity 8.13); CA2 (biochemical pActivity 8.9)
PD129789: CA4 (biochemical pActivity 8.25); CA1 (biochemical pActivity 8.3); CA2 (biochemical pActivity 8.4)
Sodium phosphate tribasic dodecahydrate: CA4 (inhibitor)
SODIUM PHOSPHATE, DIBASIC: CA4 (inhibitor; biochemical pActivity 5.01); SLC34A1 (cellular pActivity 4.5)
SODIUM CITRATE: CA4 (inhibitor; biochemical pActivity 7.0); NCE103 (biochemical pActivity 4.41)
PHENYLPHOSPHONIC ACID: CA5A (biochemical pActivity 4.05); CA4 (biochemical pActivity 5.27); CA2 (biochemical pActivity 7.0)
SULFURIC ACID: CA5A (biochemical pActivity 6.17); CA5B (biochemical pActivity 6.17)
PD158362: CA5A (biochemical pActivity 6.27)
PD053522: CA5A (biochemical pActivity 7.07)
Deacetylcephapirin (sodium): CA5A (biochemical pActivity 7.09)
AalphaC: CA5A (biochemical pActivity 7.13)
NITRIC ACID: CA5A (biochemical pActivity 7.8); CA5B (biochemical pActivity 7.8)
PHENOXYARSONOUS ACID: CA5A (biochemical pActivity 8.13); CA5B (biochemical pActivity 8.13)
PD217167: CA7 (biochemical pActivity 8.27)
BICARBONATE: CA9 (biochemical pActivity 5.07); CA (biochemical pActivity 5.0); CA15 (biochemical pActivity 5.09)
